Organism: Gallus gallus
Source: Gene Ontology annotations
Aspect: biological process
Evidence codes: IEA electronic annotation

Genes annotated directly (2):
- ITGB3 (integrin subunit beta 3): involved in, IEA
- ITGAV (integrin subunit alpha V): involved in, IEA

GO term: negative regulation of lipoprotein metabolic process
Any process that stops, prevents, or reduces the frequency, rate or extent of the chemical reactions and pathways involving lipoproteins, any conjugated, water-soluble protein in which the nonprotein group consists of a lipid or lipids.
Identifier: GO:0050748
Synonyms: down regulation of lipoprotein metabolic process; down-regulation of lipoprotein metabolic process; downregulation of lipoprotein metabolic process; negative regulation of lipoprotein metabolism
Parent terms: is a regulation of lipoprotein metabolic process; is a negative regulation of protein metabolic process
Regulates: negatively regulates lipoprotein metabolic process
